Organism: Homo sapiens
Source: Harmonizome dataset DISEASES Text-mining Gene-Disease Association Evidence Scores
Set type: disease
Association: gene-disease associations from automated text-mining of biomedical literature
Measurement: association by text-mining

Genes (1720):
TNFRSF1B, TNF, IL1B, CRP, ACAN, MMP3, MMP13, IL1RN, PHB2, CD4, COMP, IL6, MMP1, MRAP, PTGS2, ADAMTS5, BCKDHA, ADAMTS4, CD79A, PADI4, PTPN22, ADAMTS3, IL17A, IL1A, COL2A1,
TNFRSF11B, PRTN3, TIMP1, HLA-DRB1, TGFB1, IL6R, TNFRSF1A, TNFSF11, ALB, IL10, MMP9, CCL2, HSPD1, FOXP3, HLA-C, IL2, BGLAP, CTSK, ICAM1, TNFSF13B, CTLA4, ALPL, TAC1, FN1, HLA-DRB4,
ALPG, ALPP, MMP2, SAA1, ACP3, STAT4, CD68, TRAF1, GDF5, MEFV, HLA-DRB5, SLC2A9, TLR4, SOX9, POMC, IL4, TLR2, JUN, HLA-A, LYZ, IL18, NFATC1, IGF1, ASPN, CHI3L1,
VCAM1, CSF2, NFKBIA, CXCL8, PTGS1, PRG4, MAPK14, MIF, TNFAIP3, CMC1, CD44, PLA2G1B, MPO, CCR5, SYK, CCL3, CD80, MATN3, FTH1, PTGES, SELE, GPI, HPRT1, FTL, IL2RA,
NLRP3, CALCA, HMGB1, FMOD, HLA-DQB3, TRIM47, SOD2, COL10A1, CD40, NPS, CD69, FLG, FRZB, DHODH, CTSS, FOS, OSM, STAT3, SAA2, FCRL3, ITGAM, CD86, IL32, MMP14, BMP2,
HLA-B, ALOX5, LEP, CD19, HPR, HP, CCR6, ASPSCR1, IL15, JAK2, KNG1, SLC22A12, CASP3, CD40LG, NCF1, GUSB, LTF, S100A8, RUNX2, TRAF6, CARD17P, C5AR1, FGF2, RPS19, B2M,
CXCL10, S100A9, CXCL12, TIMP2, NOTCH1, NOS2, CCR1, MATN1, CD5, AKT1, CTSB, BGN, CAT, PTPN12, CXCR3, PADI2, SIK1, ANKH, PTH, PLG, SPP1, HGD, S100A12, SLC22A4, MMP8,
PTPRD, ANXA5, UMOD, COL6A4P1, CILP, FCGR2A, MARK3, FCGR1A, SRMS, PSTPIP1, ELANE, NFAT5, BEST1, LTA, SP9, COL9A1, JAK3, CCR2, COL9A2, FASLG, CREG1, CXCL1, NCF1C, BMP7, MAPK8,
OLIG3, DCN, CTSG, CCL20, MYD88, C3, STAT1, HLA-DPB1, DDR2, TF, PTPN11, IL22, NOD2, AGER, TRPV1, TRAC, VEGFA, TSPO, HLA-DQA1, NAMPT, ADAM17, LCA10, CD276, ITGAL, NR3C1,
IRF5, ADAMTS1, ATP12A, ATP4A, CD27, CCL21, CR1, SELL, NDUFB8, AFF3, B3GAT1, GPX5, CD163, HAPLN1, MRPL49, FCGR2B, IL1R1, GPX4, PLA2G2A, GPX1, CRH, NELFCD, CCL5, LCTL, INS,
ABCG2, CP, ITGA4, IBSP, APOA1, RETN, VDR, IHH, GSTM2, NGF, ACRV1, PLAU, DKK1, TIMP3, TBX21, HSPG2, CXCL5, CXCL13, IL33, SULT2A1, SOCS3, TFRC, IFNG, PIP4K2C, IDO1,
JAK1, C1S, HRH2, FCGR3A, NDEL1, DECR1, LOX, COL9A3, HSPA4, SERPINA2, CXCR2, HBA2, CCL8, SLC17A1, TRIM21, VIP, C5, IL23A, FPR2, TLR3, CCL13, CCL4, CXCL9, CDH11, CFP,
SMAD3, VWF, FCGR3B, PPARG, SEBOX, MIR146A, PRKCQ, ACE, SELP, CCN2, NCAM1, BTK, IFNA1, VCAN, FSTL1, HLA-DMA, ADAMTS12, MMP25, FGF1, KIF5A, CASP8, PADI3, IGHV3-9, TNC, MTHFR,
TGM4, LRCH1, CXCR5, COL1A1, CAST, ITIH4, THY1, C1R, TNFAIP6, HARS1, SLC22A11, IGFBP3, IGHV4-39, PRF1, COL11A2, F2RL1, MBTPS1, CD38, GAPDH, LAX1, AMBP, HLA-E, ADA, SLC2A6, CSF1R,
PTGER4, ANXA1, PRPS1L1, CTSD, PLA2G10, CA2, TNFSF10, MMEL1, TLR9, ESR1, SRC, IL2RB, IGLV7-43, MASP1, MMP12, TNFRSF14, CD34, COG5, CCN6, COL11A2P1, PARP1, BSG, TGFB2, COL11A1, H2AC20,
PTPN3, H2AC18, H2AC19, CALCR, BCAN, IL18BP, MMP7, IKBKB, LAP3, GLB1, PLA2G4A, TP53, ENO1, TGFB3, F8, LTBR, NLRP1, ADAMTS7, UGDH, HFE, CXCR1, HAS1, PTHLH, TYK2, KLRB1,
CIITA, CLEC4A, CTSL, NPY, REL, IRAK1, MAZ, CCR7, CARD8, SNRNP70, PRPS1, IL7, LCK, GGH, TNFRSF18, CD226, COL1A2, HPX, ATIC, BAX, LUM, ENPP1, F3, HIF1A, ADAM12,
CD55, CX3CL1, MSLNL, BLK, GOT1, VIL1, SP7, ESR2, P2RX7, GOT2, IL7R, PTPN2, DYNLT1, GPR22, CXCL2, MBP, HNRNPA2B1, IL23R, MAPK3, BMP5, TNFRSF25, CXCR4, LTB4R, HMOX1, TRAPPC2,
CCL19, RARRES2, PRL, PDCD1, CD200, NDUFA5, PRRC2A, TNIP1, FPGS, FLT1, CD200R1, APRT, CD58, MICA, CHI3L2, MAP2K3, DHFR, TLR7, HSPB7, KLKB1, A1BG, MAF, CX3CR1, CCR3, TNFRSF21,
CXCL16, NME8, GNG8, KIR3DL2, ENPP2, SERPINA1, PDE4A, KRT86, MAPK11, IGFBP5, XYLT1, RELA, TYROBP, PADI1, C4A, TACR1, MCF2L, SMAD2, HAS2, THBS1, DUS4L, CXCL11, CNTN1, SOST, PTPRC,
OPRM1, IL21, SIRT1, ICAM2, TARS1, CD83, CREB1, GZMB, TAGAP, COL18A1, SLC11A1, MAPKAPK2, SMUG1, CD244, BTNL2, CARMIL1, AGFG2, CD1D, ADAMTS14, APOH, MAPK9, PGF, CXCL6, IVD, TREM1,
HBA1, HNRNPDL, KLF12, DEK, CSN1S1, APOB, ARHGDIA, MYRF, TNFRSF6B, HTRA1, SLC17A3, PPIA, ADAM15, SLC19A1, ITGB2, STAT6, CREM, HNRNPC, KIR2DL3, PLAA, IFNB1, TNFRSF13C, CST3, GSR, SUMO4,
HAMP, IRF1, TXN, BTLA, SOX5, SLC25A32, ANGPT1, BCL2L1, ITGA2, LRP5, CD28, S100A4, IL34, OLR1, SDC4, IL17RA, CCL18, BPI, HDAC9, ADGRE5, MMP19, MMP16, SLC16A9, PDYN, MIA,
MTX1, PTGDS, VTCN1, TTR, MMP10, EGR1, LPA, NT5C, ITGAV, SST, CALR, ADAMTS16, CYP2C9, AHR, SOCS1, TLR1, MVK, OSCAR, KRT36, C4B, DIO2, ADORA3, PRDX5, RELB, GSTA4,
GHRL, KAT5, HLA-G, GADD45B, SERPINC1, KLRK1, NT5E, ADAM8, CD22, MBL2, STEAP4, EDA, DPP4, CXCR6, IKBKE, B3GAT3, IL16, EDNRA, ADAD1, PCNA, TNFRSF12A, IL20RA, DNTT, SPG7, IL11,
PTGES2, CASP9, LGALS8, TPMT, TIMP4, FUT4, JAML, CALM1, GATA3, GSTA1, CIAO1, SAA4, CORT, GSTA3, LILRA2, GSTA2, PDCD5, ETS1, MIR223, CDA, GGT1, CD1C, NFKBIL1, ITGA5, HMGB2,
SPHK2, IGHV3-30, DCSTAMP, EIF2AK3, LGALS9, CSF1, AIF1, ABCB1, NAA25, RORC, LGALS3, PLAT, LILRA1, PGLYRP2, TMPO, F2, CDR1, XDH, PPBP, ANKRD55, KLRD1, RNASEH2A, CCL4L1, TADA1, IL22RA1,
SERPINH1, APCS, TLR5, PIK3CG, GLS, CRHR1, TSC22D3, HSH2D, MMP17, SPTA1, B4GALT6, NLRC4, SCARB1, CENPB, ICAM3, FOLR2, MGAM, LGALS1, WDR11, ADAMTS9, CCL7, PPARA, CLU, DNASE2, IL6ST,
SELENOS, S1PR1, DNAH8, IL20RB, KDR, THBD, UBTF, CCN1, NR4A2, ESAM, TAP1, ETS2, TYMS, SEMA3A, ANKLE2, FST, NFKB1, IL17RC, ZC3HC1, AHSG, PRKCH, SPHK1, HLA-DQA2, PSMA2, TLR8,
PRPS2, CYCS, TNFRSF11A, CCL4L2, VAT1, BCAP29, MED12, LCE3C, CALM3, WNT3A, CALM2, PCLAF, AOC3, SERPINE1, MACIR, AIRE, FCGRT, LCE3B, ANXA11, WAPL, ADAM10, NCOA1, ASIC3, CISH, CCL3L1,
NFKBIB, WNT16, SOD3, NDUFS4, IL10RA, CD36, TNFSF18, TSKU, MTOR, TGM2, ALDH16A1, KLK1, CHID1, MATN4, SFRP1, SCARB2, SLC46A1, HSP90AA1, SHPK, IRAK4, KLRC1, MGP, ADAMTS15, CFB, NOS3,
CCN4, TRPA1, PER2, CHAD, MOG, LRPAP1, PLD4, PNP, BMP6, TENT5D, PHF19, CD52, MCM8, TYMP, CMKLR1, EPHA4, TRAF2, B3GNT1, GC, PRELP, NOL3, ACP1, AMPD1, C1QA, MAP3K5,
MARK2, GNL3, EPO, LILRA6, MMP28, GRN, CYP3A4, CMA1, PYCARD, CHST2, PON1, CPN1, TES, NOD1, MTX2, GZMA, AICDA, PER1, IFIH1, LAMP3, PIDD1, CLEC3B, CLCF1, PGRMC1, SRXN1,
KITLG, PPA1, BATF, FGF18, HMGA2, SOX6, ZFP36, BMP4, HSPA8, TG, CD247, SDC3, CDCA4, ANGPT2, TIMMDC1, FADD, AMIGO2, SUMO1, CHST11, AARS1, PRKN, DPP7, RAN, CLEC16A, BMX,
LAIR1, RUNX1, HLA-DQB1, ICOS, NCR3, SOD1, DPP8, RAC3, IL18RAP, CFD, BANK1, HRH4, ANPEP, DEAF1, LTB, CXCL3, SEMA3C, RAC1, TIRAP, SERP1, F12, KLRC2, TIE1, MCRIP2, RAG2,
CLEC4E, MTX3, LILRB1, CSGALNACT1, CNR1, CABIN1, XYLT2, CD14, B4GALT2, NFKBIE, IARS1, GLS2, RSBN1, LILRA3, ADK, MUC1, TNXB, IL4R, IL27RA, AGPS, FBXO32, OR4F29, MIR346, JAM3, LEPR,
ERAP1, NDUFS7, C1QC, PPIG, FAM167A, CARD14, SLC22A8, TNXA, B4GALT3, PHRF1, TGFBR1, PLOD2, MATK, OR10K2, LAPTM5, OAT, COG2, TIMD4, ITPA, PTMS, LECT2, CCL22, IRF3, TNFRSF13B, PEPD,
FCN1, SRY, CDR2, SH2D3C, ALPK1, CD53, HPGD, CACNA1F, ATF2, LILRB2, DPP9, PF4, TAF8, CD248, IZUMO1R, FICD, SIGIRR, RO60, PADI6, KIR2DL1, MC3R, C3AR1, HSD11B1, B4GALT1, BMAL2,
FBLL1, LARS1, CD3D, MRC1, IL1RAP, CSNK1A1L, LRTM2, ZNF470, ZNF391, ZNF155, SPP2, ASCC2, SCAF8, TMEM171, TRBV5-4, ZNF780B, METAP2, SAPCD1, CD209, ZNF334, THNSL2, AIM2, PYDC1, GRM1, OR2Y1,
SYVN1, ITIH1, FAM177A1, DNAJC14, CAPN2, GGT2P, PER3, WNT5A, PDGFB, CD70, PPT1, NFKBIZ, VIPR1, SFTPD, CD79B, LAIR2, AREG, IGHV5-51, BIRC5, FANCB, VNN2, MME, MYDGF, HSPE1, GPC4,
ADAMTS8, F2R, TGFBR2, BCL6, ADORA1, MICB, APOL3, ANGPTL4, CFI, SP1, ARMC10, IL17C, OR2B11, TOP3A, LRP6, NAA11, CCRL2, MRI1, SIL1, VILL, AKAP8L, IGHV4-34, SPAM1, SF3B3, IL5,
AOX1, RPAIN, SERPINA4, PRPSAP1, IGF1R, CD59, LGALS3BP, P2RX4, TARS2, LAYN, SUGP1, BCL2, RIPK2, SLC2A5, SLC17A5, SMAD7, SAG, MTR, DNAJA2, PTN, CLEC10A, MXRA5, TCHH, RBPJ, BLTP1,
IL26, ACTB, CASR, CR2, XCL1, NOS1, CNMD, BMPR1A, HLA-DPA1, ACTG1, COL3A1, NRP1, FGF7, ADAMTS17, MAP3K8, TKFC, TMEM154, SPCS1, AADACL3, LOC102724852, NAT2, FZD5, LILRA5, GDA, CLEC6A,
ZNF658, ZNF658B, WWP2, SAAL1, SLPI, UNC13D, CDK6, LY96, PPAT, HDC, ADRB2, FYN, ATF3, PROK2, RGS10, GSTM1, NOG, IL13, CRTAC1, EDN1, TRPV4, ADM, IGFBP2, JUND, CCND1,
S100A11, RNF2, ERV3-1, FBL, KLHL12, XBP1, IFI44, DLL1, CNR2, MDK, IL18R1, TNFSF4, IL12B, FLNA, SLC9B2, GSN, NR4A1, CLEC1B, UBE2L3, XCR1, SLAMF1, TGM1, ZC3H12A, CYS1, TCTA,
H3-3B, H3-3A, DR1, HYAL1, GAST, SLA, TNFSF14, CYP1A2, SPARC, HCST, DENND2C, LRRC8D, ZCCHC2, MAPT, LYN, COL5A1, SERPINF2, TH, PGLYRP4, CPA6, TRIM38, LEF1, MAPKAPK5, NDUFB9, IFNGR1,
SERPINB1, CTSH, KLHL27, CPB2, TAB2, THUMPD1, RHOT2, SDC2, CD8A, CEACAM8, NARS1, MASP2, FGFR1, HAS3, H3-7, HTR3A, CEBPB, DNAJC15, PCSK6, SPPL2A, RC3H2, FOSL1, MCAM, FBXL19, ADIPOR1,
TNFRSF10A, HPGDS, PDLIM7, PIK3CD, APPL1, LILRP1, CCL23, CFL1, EFNA5, PARD3B, PAPSS2, ROR2, SIRT6, MICAL3, ANXA2, RAG1, FURIN, SMURF2, DOT1L, XIAP, DSG3, PTH1R, FBXL20, BCL2A1, CCL17,
IL3, HSPA5, CCDC85B, EPAS1, FKBP5, OR10T2, LTA4H, CD7, TSPAN15, VWDE, B3GNT4, PMFBP1, CD300LB, UBE2K, CYBB, MAP2K6, SERPING1, G6PD, JCHAIN, OR10A4, NPSR1, PXK, CCR4, ADAM22, LAG3,
ICOSLG, CST4, FOXO3, SH2B3, IGHA1, CILP2, FCRL4, FLT3, IL1R2, PLOD1, CELA2A, HRAS, CREBBP, WNT1, UNC93A, POSTN, ADAMDEC1, PLA2G2D, FZD2, CLEC4C, CD63, CD5L, IGLV8-61, KCNN4, OR2H1,
TNN, RALA, UGT1A3, MAP4K3, PENK, PDZK1, BCL2L11, GART, TOP1, EZR, DNASE1, RHOB, CHPF, CD48, APOE, LCP2, VEGFC, ATM, TNRC6A, SFRP4, PDPN, MADCAM1, CYGB, IL33R, CR1L,
SPANXN2, SARDH, TMEM40, PLCG2, CLEC12A, DCLK3, SLC35B2, HSPA1L, AR, LDLR, WDFY2, INHBC, CAMP, AVP, WNT10B, KPNA1, AQP1, HACL2, COL27A1, SIRT2, ARRB1, FPR1, ADORA2A, HEXD, PGM1,
CD47, CD84, MAP2K1, NLRP2, ADGRE2, MICALL2, ENPP3, FCAMR, DEFB4A, TOLLIP, AP3D1, SLC12A3, ZBTB25, RPS8, OR2H2, OR2M3, OLAH, SPTAN1, FYRD1, ZFAT, R3HDM2, SSC5D, HNF1B, TAS2R30, LRRC3,
MOCOS, MOAP1, MAP4K2, SH2D2A, PRTFDC1, ECD, COG6, BBX, ST7, G6PC1, TINAGL1, MT4, TAS2R16, CCL16, SERPINA5, RPL23, RAB27A, SYTL5, PILRA, P2RY11, PPAN-P2RY11, CLCNKB, PAX1, ACOD1, HNF4G,
PRORP, SPAG7, BLVRB, ADCK2, FLT3LG, PSMA3, TRAF5, UBE2Q2, PSMA6, ABCG8, PI16, MS4A1, NLRP11, ADSS2, TFF3, SLC22A9, NPHP1, IL31RA, JMJD1C, NLRP9, TRPC4AP, SLC22A6, PRKG2, SLC20A1, CPLX3,
TMX1, IER2, NPHP4, QPCT, TRIM46, LPAR1, SDF4, ACAA1, MRC2, STX11, LTBP2, PANX1, SP6, SEMA6C, GDF10, GNGT1, SFMBT1, PRTG, APOL2, BAZ1B, MINK1, ADSL, ACVR1, SENP6, IRF9,
BSND, STK4, CALCB, UST, ADIPOR2, INHBB, CHSY1, SYT7, A1CF, TMOD4, TCF7L1, IRAK3, COL15A1, IGLV6-57, ADAMTS13, CYTL1, AP2A2, RPL4, STX17, INHBA, AMPD2, AMPD3, MDC1, CHRD, IFNA13,
CRYM, HUNK, THBS3, USP8, SYT2, SLC25A20, KIR2DL4, MAGEB2, SLC14A1, HBP1, TGIF1, DLK2, KANK4, RBFOX1, FCGR1BP, LTBP3, CRCP, UXS1, GNB1, WNT8A, TAS2R38, WNT7B, SLC12A1, ABCC8, HIP1R,
GPC2, WDFY3, CFC1, TMEM163, ITGA10, LPP, P2RY2, HYAL2, KLHL42, SLC2A12, DVL2, GZMK, SNX9, EGFL8, KIN, MYOM2, SLC39A8, CASC3, FILIP1, CCL14, COL16A1, ABTB1, UFL1, OPTC, HDAC4,
PFKM, TRPM3, WDR20, UQCC1, CSGALNACT2, MSX2, CTSV, SULF1, EBF4, ACSM3, IL36R, NAGPA, GLRA3, HMGB3, KDM1A, ULK1, RAMP2, EPHB4, GAS6, MAB21L2, PLS1, SUCLG2, BAG6, KCNJ1, RREB1,
LHX2, MSX1, GPX7, RASGRF1, GREM2, KNTC1, NANOGP1, PTCD2, DSG4, PCOLCE2, TBL1X, GPSM3, NLE1, SPON1, PIN1, ACP5, ATP6AP1, DKK3, IFI44L, B4GALNT3, TESMIN, TSPAN9, FFAR4, MUL1, BLNK,
SLC22A5, MGARP, MSH5, IL17RD, TRAF3IP2, LCAT, CD8B, ZMIZ1, APEX2, PSMB5, GREM1, DDN, BMAL1, EFNB2, MKX, P2RX2, HGS, DEFB103A, USP33, MIPOL1, OAS2, CYREN, OGN, TWF1, TIMELESS,
SEPTIN2, IK, PTDSS1, CERT1, NPB, E2F2, ARHGAP44, PHOSPHO2, KLHL7, CTPS1, CRLF1, ATXN2, ARID5A, TMC2, MBD5, MARCO, FCN2, CA3, DDIT3, EXOSC1, CEP72, OCSTAMP, PZP, DEFB103B, MRPS7,
RPL7, ZMPSTE24, ADAM23, FBN2, TBL1Y, CS, SNRNP40, SLCO1C1, RASIP1, PDE2A, POLR1A, MVD, KIF3A, RTKN2, ARID5B, ARAP1, CD6, SOX13, DNAJA1, BCL9, NCOR2, PTS, ZNF335, FAM131C, FAAH,
GSDMB, HRG, DIO3, IGLV5-52, NKAPL, KIF12, KCNB1, PDCD1LG2, PRAMEF20, EHF, SQSTM1, TNFRSF17, UGT2B7, AQP3, DYNLRB1, MYBPH, GPNMB, SLC26A2, TRIB1, FCER2, PRH2, SLC2A1, NID2, WNT5B, MTHFD1,
GDF7, SLC25A1, CNN3, LPL, OMD, ITIH2, AGK, STAT5B, RGS11, ALG1, ACVR1B, TMT1A, CASP5, TWIST1, REN, SLCO4A1, LGALS13, PLEKHG5, RSRP1, SRCAP, LRP2, NGFR, KSR1, ITGA6, ETV4,
ID1, B4GALT4, BECN1, SSRP1, CRHR2, CHUK, BMP2K, TRDN, AXIN2, METTL16, COXFA4L2, GAD2, LGALS2, CFDP1, NDUFS3, RPS17, DLK1, S100A10, PYGB, TRPV2, EEF1A1P6, RPS6KA5, MPIG6B, GPR137B, LIN9,
MYO9B, EFHD1, F11, PYGL, ZNF706, H4C3, H4C2, H4C1, H4C6, H4C5, H4C4, H4C12, H4C11, H4C9, H4C8, H4C15, PISD, H4C14, VASN, LSM6, SPSB1, CHST4, H4C13, MAP3K14, H4C16,
ICA1, REEP5, PLCL2, ITM2A, HYLS1, TNFSF12, PRKAR2B, HSPBP1, DAXX, PRKAG2, PTH2R, MGST1, SENP1, CANT1, UBXN4, TP63, CAPZA1, AZU1, DOK4, HDLBP

Gene list: arthritis
Arthritis (from Greek arthro-, joint + -itis, inflammation; plural: arthritides) is a form of joint disorder that involves inflammation of one or more joints. (Experimental Factor Ontology, EFO_0005856)
